DNA/RNA helicase activity
Pseudomonas aeruginosa PAO1, Gene Ontology annotations

Unwinding of a DNA/RNA duplex, i.e. a double helix in which a strand of DNA pairs with a complementary strand of RNA, driven by ATP hydrolysis.

Identifier: GO:0033677
Synonyms: ATP-dependent DNA/RNA helicase activity
Parent terms: is a helicase activity; is a ATP-dependent activity, acting on DNA; is a ATP-dependent activity, acting on RNA; is a catalytic activity, acting on RNA
Aspect: molecular function
Evidence codes: IBA biological aspect of ancestor

Genes annotated directly (1):
- PA1045 (ATP-dependent DNA helicase DinG): enables, IBA
